Memory T cell, Colon, Colon Cancer
Mus musculus, CellMarker 2.0

Cell Ontology: CL:0000813
Papers: BCL9 regulates CD226 and CD96 checkpoints in CD8 T cells to improve PD-1 response in cancer +. Signal transduction and targeted therapy 2021 (PMID 34417435)
Tissue: Colon
Condition: Colon Cancer

Marker genes (5):
- Lat (linker for activation of T cells): experiment (PMID 34417435)
- Sell (selectin, lymphocyte): experiment (PMID 34417435)
- Cd247 (CD247 antigen): reported as Cd3; experiment (PMID 34417435)
- Ly6c2 (lymphocyte antigen 6 family memberC2): experiment (PMID 34417435)
- Klrg1 (killer cell lectin-like receptor subfamily G, member 1): experiment (PMID 34417435)
